# Oropharyngeal Neoplasms

Organism: Homo sapiens
Source: DisGeNET, curated associations
Class: Neoplastic Process

Associated genes (4):
- HLA-DQA1 (major histocompatibility complex, class II, DQ alpha 1): score 0.30; CTD; 1 papers
- HLA-DQB1 (major histocompatibility complex, class II, DQ beta 1): score 0.30; CTD; 1 papers
- HLA-DRB1 (major histocompatibility complex, class II, DR beta 1): score 0.30; CTD; 1 papers
- NDRG1 (N-myc downstream regulated 1): score 0.30; CTD; 1 papers

UMLS: C0029295
